Organism: Drosophila melanogaster
Source: Gene Ontology annotations
Aspect: biological process
Evidence codes: IEA electronic annotation; IMP mutant phenotype

Genes annotated directly (3):
- pan (pangolin): involved in, IMP PMID:18633350; IEA
- wg (wingless): involved in, IMP PMID:18633350
- yki (yorkie): involved in, IMP PMID:26403189; IMP PMID:28667262

Further genes annotated to more specific terms (14):
- mir-ban (bantam)
- mtd (mustard)
- Rgl (Ral guanine nucleotide dissociation stimulator-like)
- lin-28 (lin-28)
- RalGPS (Ral GEF with PH domain and SH3 binding motif)
- brm (brahma)
- Rel (Relish)
- Mmp2 (Matrix metalloproteinase 2)
- wdp (windpipe)
- Fmr1 (Fragile X messenger ribonucleoprotein 1)
- Pez (Pez)
- key (kenny)
- Rala (Ras-like protein A)
- GEFmeso (Guanine nucleotide exchange factor in mesoderm)

GO term: regulation of stem cell proliferation
Any process that modulates the frequency, rate or extent of stem cell proliferation. A stem cell is a cell that retains the ability to divide and proliferate throughout life to provide progenitor cells that can differentiate into specialized cells.
Identifier: GO:0072091
Parent terms: is a regulation of cell population proliferation
Regulates: regulates stem cell proliferation
Child terms with annotated genes: negative regulation of stem cell proliferation (6); positive regulation of stem cell proliferation (9)
